Gene set: TG(20:2n6/22:0/20:2n6)
Species: Homo sapiens
Database: Harmonizome dataset HMDB Metabolites of Enzymes
Link: http://www.hmdb.ca/metabolites/HMDB53329
Set type: metabolite
Association: protein-metabolite associations by manual literature curation
Measurement: association by literature curation

Genes (34):
APOA1, APOA4, APOA5, APOB, APOC3, APOE, CD36, CEL, CES1, CETP, CPT1A, CPT1B, CPT2, DGAT1, DGAT2, LIPA, LIPC, LIPE, LIPF, LIPG, LPL, MGLL, MOGAT1, MOGAT2, MOGAT3,
MTTP, P4HB, PLB1, PNLIP, PNLIPRP1, PNLIPRP2, PNPLA3, PNPLA4, SLC27A1
